# HP_GASTROINTESTINAL_EOSINOPHILIA

Organism: Homo sapiens
Source: MSigDB 2026.2.Hs, Human Phenotype Ontology

Gastrointestinal eosinophilia. Eosinophilic infiltration of one or more gastrointestinal organs. Gastrointestinal eosinophilia is a broad term for abnormal eosinophil accumulation in the GI tract, involving many different disease identities. These diseases include primary eosinophil associated gastrointestinal diseases, gastrointestinal eosinophilia in HES and all gastrointestinal eosinophilic states associated with known causes. Each of these diseases has its unique features but there is no absolute boundary between them. [PMID:17868858, PMID:23964139]

Members (20):
- ITGAV (integrin subunit alpha V)
- ARPC1B (actin related protein 2/3 complex subunit 1B)
- TGFBR1 (transforming growth factor beta receptor 1)
- JAK1 (Janus kinase 1)
- IPO8 (importin 8)
- CARD11 (caspase recruitment domain family member 11)
- STAT1 (signal transducer and activator of transcription 1)
- TGFBR2 (transforming growth factor beta receptor 2)
- SMAD2 (SMAD family member 2)
- TGFB3 (transforming growth factor beta 3)
- DOCK8 (dedicator of cytokinesis 8)
- RNU6ATAC (RNA, U6atac small nuclear)
- KDM6B (lysine demethylase 6B)
- SMAD3 (SMAD family member 3)
- STAT3 (signal transducer and activator of transcription 3)
- FEM1B (fem-1 homolog B)
- TGFB1 (transforming growth factor beta 1)
- TGFB2 (transforming growth factor beta 2)
- DSG1 (desmoglein 1)
- STAT6 (signal transducer and activator of transcription 6)

Exact source: HP:0032064
